Organism: Rattus norvegicus
Source: Gene Ontology annotations
Aspect: biological process
Evidence codes: IEA electronic annotation; ISO sequence orthology; ISS sequence or structural similarity

Genes annotated directly (1):
- Plscr1 (phospholipid scramblase 1): involved in, ISS; ISO

Genes annotated directly: involved in, IEA; ISO (5):
- Smc2 (structural maintenance of chromosomes 2)
- Numa1 (nuclear mitotic apparatus protein 1)
- Smc4 (structural maintenance of chromosomes 4)
- Ncaph (non-SMC condensin I complex, subunit H)
- Ncapg (non-SMC condensin I complex, subunit G)

Genes annotated directly: involved in, ISO (4):
- Ncaph2 (non-SMC condensin II complex, subunit H2)
- Ncapd2 (non-SMC condensin I complex, subunit D2)
- Ncapg2 (non-SMC condensin II complex, subunit G2)
- Ncapd3 (non-SMC condensin II complex, subunit D3)

Further genes annotated to more specific terms (17):
- Anapc11 (anaphase promoting complex subunit 11)
- Anapc5 (anaphase-promoting complex subunit 5)
- Anapc7 (anaphase promoting complex subunit 7)
- Cdc20 (cell division cycle 20)
- Cenpe (centromere protein E)
- Cul3 (cullin 3)
- Mad1l1 (mitotic arrest deficient 1 like 1)
- Mad2l1bp (MAD2L1 binding protein)
- Mapk15 (mitogen-activated protein kinase 15)
- Npb (neuropeptide B)
- Nsmce2 (NSE2 SUMO ligase component of SMC5/6 complex)
- Plk1 (polo-like kinase 1)
- Prap1 (proline-rich acidic protein 1)
- Rb1 (RB transcriptional corepressor 1)
- Ska1 (spindle and kinetochore associated complex subunit 1)
- Ska3 (spindle and kinetochore associated complex subunit 3)
- Ube2c (ubiquitin-conjugating enzyme E2C)

GO term: positive regulation of chromosome separation
Any process that activates or increases the frequency, rate or extent of chromosome separation.
Identifier: GO:1905820
Synonyms: up regulation of chromosome separation; up-regulation of chromosome separation; upregulation of chromosome separation
Parent terms: is a positive regulation of cell cycle process; is a regulation of chromosome separation
Regulates: positively regulates chromosome separation
Child terms with annotated genes: positive regulation of mitotic sister chromatid separation (16); positive regulation of meiotic chromosome separation (1)
